Kinase: ACVR2B (activin A receptor type 2B)
Species: Homo sapiens
Database: KEA3, HIPPIE library
Content: binding partners from HIPPIE

Interacting proteins (60):
BMP4 ACVR1 ZNRF4 IL4R SMAD6 HSP90AB1 ACVR1B CNGA3 PTGER3 INHBC SMAD4 LRRIQ1 CDC50A BMP10 ACVR2A SMURF2 GDF5 GDF11 IL17RC SNX2 IGSF1 GRPR PCDHGA5 GDF2 BMP6
SMAD7 CD79B ERBIN SMAD1 TGFBRAP1 IL17RB INHBA MAS1 PDGFRB BMP7 NODAL FBXO7 HNRNPL PEG10 SMAD2 ENG SMAD3 PCDHGB4 MRAP2 IZUMO1 HSP90AA1 BMP2 FSTL1 CRIPTO DLK1
SNX6 BMPR2 HEPACAM2 MSTN BMPR1B SNX1 SYNJ2BP RGMB TGFBR2 INHBB
